Organism: Mus musculus
Source: MSigDB 2026.2.Mm, GO biological process

Members (17):
Atp6ap2, Cd2ap, Col3a1, Cx3cl1, Fosl2, Foxp3, Furin, Gata6, Il13, Il13ra2, Jun, Laptm4b, Lrrc32, Lum, Serpinb7, Tsku, Tyrobp

Set: GOBP_TRANSFORMING_GROWTH_FACTOR_BETA1_PRODUCTION
transforming growth factor beta1 production
Exact source: GO:0032905
